Transcription factor: bigmax
Species: Drosophila melanogaster
Database: TFLink, small- and large-scale evidence

Targets (95):
- Aef1 (Adult enhancer factor 1)
- Afti (Aftiphilin)
- anox (anorexia)
- AP-1sigma (Adaptor Protein complex 1, sigma subunit)
- AP-1sigma-RA
- ATPsynbeta (ATP synthase, beta subunit)
- ATPsynE (ATP synthase, subunit E)
- barc (barricade)
- bbx (bobby sox)
- capt (capulet)
- CCHa1-R (CCHamide-1 receptor)
- CCT8 (Chaperonin containing TCP1 subunit 8)
- Cdk12 (Cyclin-dependent kinase 12)
- CG10324 (uncharacterized protein)
- CG11076 (uncharacterized protein)
- CG1265 (uncharacterized protein)
- CG12877 (uncharacterized protein)
- CG15514 (uncharacterized protein)
- CG17271 (uncharacterized protein)
- CG17660 (uncharacterized protein)
- CG30349 (uncharacterized protein)
- CG32006 (uncharacterized protein)
- CG32576 (uncharacterized protein)
- CG33714-RA
- CG3702 (uncharacterized protein)
- CG43346 (uncharacterized protein)
- CG4856
- CG4884 (uncharacterized protein)
- CG7168 (uncharacterized protein)
- CG8944 (uncharacterized protein)
- Cpr60D (Cuticular protein 60D)
- CROT (Carnitine O-octanoyltransferase)
- CSN8 (COP9 signalosome subunit 8)
- dikar (dikar)
- eEF1alpha1 (eukaryotic translation elongation factor 1 alpha 1)
- eEF1beta (eukaryotic translation elongation factor 1 beta)
- eIF2gamma (eukaryotic translation initiation factor 2 subunit gamma)
- eIF3d1 (eukaryotic translation initiation factor 3 subunit d1)
- eIF3i (eukaryotic translation initiation factor 3 subunit i)
- eRF3 (eukaryotic translation release factor 3)
- erm (earmuff)
- Fdx1 (Ferredoxin 1)
- GluProRS (Glutamyl-prolyl-tRNA synthetase)
- Gmap (Golgi microtubule-associated protein)
- gw (gawky)
- Hrb27C (Heterogeneous nuclear ribonucleoprotein at 27C)
- Hsp60A (Heat shock protein 60A)
- inv (invected)
- kra (krasavietz)
- l(3)82Fd-RB
- l(3)82Fd-RG
- l(3)82Fd-RJ
- l(3)82Fd-RM
- l(3)82Fd-RN
- l(3)82Fd-RQ
- larp (La related protein)
- mRpL12 (mitochondrial ribosomal protein L12)
- mRpL48 (mitochondrial ribosomal protein L48)
- mRpS14 (mitochondrial ribosomal protein S14)
- mRpS30 (mitochondrial ribosomal protein S30)
- msl-2 (male-specific lethal 2)
- mtd (mustard)
- MTPAP (mitochondrial poly(A) polymerase)
- ND-19 (NADH dehydrogenase (ubiquinone) 19 kDa subunit)
- Ntf-2r (Nuclear transport factor-2-related)
- Oda (Ornithine decarboxylase antizyme)
- Paf-AHalpha (Platelet-activating factor acetylhydrolase alpha)
- Patronin (patronin)
- pix (pixie)
- Psi (P-element somatic inhibitor)
- rin (rasputin)
- RpL40 (Ribosomal protein L40)
- RpL6 (Ribosomal protein L6)
- RpS11 (Ribosomal protein S11)
- RpS13 (Ribosomal protein S13)
- RpS20 (Ribosomal protein S20)
- RpS24 (Ribosomal protein S24)
- RpS3A (Ribosomal protein S3A)
- RpS8 (Ribosomal protein S8)
- SC35 (SR family splicing factor SC35)
- SC35-RB
- Set (Set)
- SLIRP1 (SRA stem-loop interacting RNA binding protein 1)
- Sox102F (Sox102F)
- sp3 (spermathreecae)
- spn-B (spindle B)
- spn-E (spindle E)
- Srp68 (Signal recognition particle 68)
- Su(var)3-9 (Suppressor of variegation 3-9)
- tey (teyrha-meyrha)
- TFAM (mitochondrial transcription factor A)
- Tom70 (Translocase of outer membrane 70)
- Top1 (Topoisomerase 1)
- Usp16-45 (Ubiquitin specific protease 16/45)
- x16 (x16 splicing factor)
